Organism: Mus musculus
Source: Mouse Genome Informatics, Mammalian Phenotype annotations of single-gene genotypes

Genes whose perturbation gives this phenotype (3):
- Vit (vitrin): Vit<tm1Koth>/Vit<tm1Koth> PMID:25331329
- Ntn1 (netrin 1): Ntn1<tm1.2Tek>/Ntn1<tm1.2Tek> PMID:26257176
- Napa (N-ethylmaleimide sensitive fusion protein attachment protein alpha): Napa<hyh>/Napa<hyh> PMID:11706940

Further genes annotated to more specific terms (1):
- Rfx4 (regulatory factor X, 4 (influences HLA class II expression))

Phenotype: abnormal spinal cord ependymal layer morphology
any structural anomaly of the cellular membrane that lines the central canal of the spinal cord
Identifier: MP:0010151
Synonyms: abnormal spinal cord ventricular layer morphology
Parent terms: is a abnormal spinal cord morphology; is a abnormal ependyma morphology
Child terms with annotated genes: abnormal spinal cord motile cilium morphology (1)
